aromatic amino acid biosynthetic process
Arabidopsis thaliana, Gene Ontology annotations

The chemical reactions and pathways resulting in the formation of an amino acid whose structure includes an aromatic ring.

Identifier: GO:0009073
Synonyms: aromatic amino acid family anabolism; aromatic amino acid family biosynthesis; aromatic amino acid family formation; aromatic amino acid family synthesis
Parent terms: is a aromatic amino acid metabolic process; is a carboxylic acid biosynthetic process
Child terms with annotated genes: L-histidine biosynthetic process (11); L-tryptophan biosynthetic process (24); L-tyrosine biosynthetic process (5); 4-aminobenzoate biosynthetic process (2); L-phenylalanine biosynthetic process (13)
Aspect: biological process
Evidence codes: IBA biological aspect of ancestor; IDA direct assay; IEA electronic annotation; TAS traceable author statement

Genes annotated directly (13):
- AT1G22410 (Class-II DAHP synthetase family protein): acts upstream of or within, TAS PMID:1967256 | involved in, IEA
- AT1G48860 (RNA 3'-terminal phosphate cyclase/enolpyruvate transferase, alpha/beta): acts upstream of or within, TAS PMID:3481024 | involved in, IEA
- AT2G45300 (RNA 3'-terminal phosphate cyclase/enolpyruvate transferase, alpha/beta): acts upstream of or within, TAS PMID:3481024 | involved in, IEA
- AT3G28760 (3-dehydroquinate synthase): involved in, IEA
- AT5G66120 (3-dehydroquinate synthase): involved in, IEA; IBA
- CM1 (chorismate mutase 1): acts upstream of or within, TAS PMID:8224252 | involved in, IDA PMID:10564818; IEA; IBA
- CM2 (chorismate mutase 2): acts upstream of or within, TAS PMID:8953244 | involved in, IDA PMID:10564818; IEA; IBA
- CM3 (chorismate mutase 3): acts upstream of or within, TAS PMID:8224252; TAS PMID:8953244 | involved in, IDA PMID:10564818; IEA; IBA
- DHS1 (3-deoxy-D-arabino-heptulosonate 7-phosphate synthase 1): acts upstream of or within, TAS PMID:12177500; TAS PMID:1681544 | involved in, IEA
- DHS2 (3-deoxy-d-arabino-heptulosonate 7-phosphate synthase): acts upstream of or within, TAS PMID:1681544 | involved in, IEA
- EMB1144 (chorismate synthase, putative / 5-enolpyruvylshikimate-3-phosphate phospholyase): acts upstream of or within, TAS PMID:1718979 | involved in, IEA; IBA
- SK2 (shikimate kinase 2): acts upstream of or within, TAS PMID:1338949
- SKL2 (shikimate kinase like 2): acts upstream of or within, TAS PMID:1338949

Further genes annotated to more specific terms (51):
AAT, ADCL, ADT1, ADT2, ADT4, ADT5, ADT6, APG10, ASA1, ASA2, ASB1, AT-HF, AT-IE, AT1G15710, AT1G24807, AT1G24909, AT1G25083, AT1G25155, AT2G04400, AT3G55870, AT4G02610, AT5G28237, AT5G34930, AT5G48220, AT5G57890,
ATP-PRT1, ATP-PRT2, CYP83B1, emb1997, GCR1, GP ALPHA 1, HDH, HISN5B, HISN6B, HPA1, IGPD, IMPL2, MYB20, MYB34, MYB42, MYB43, MYB85, PAI1, PAI2, PAI3, PD1, TRP1, TSA1, TSB1, TSB2,
TSBtype2
